Organism: Schizosaccharomyces pombe
Source: Gene Ontology annotations
Aspect: cellular component
Evidence codes: IBA biological aspect of ancestor; IEA electronic annotation; ISO sequence orthology

Genes annotated directly (3):
- vps26: part of, IBA
- vps29: part of, ISO
- vps35: part of, IEA

GO term: retromer, cargo-selective complex
The trimeric subcomplex of the retromer, believed to be closely associated with the membrane. This trimeric complex is responsible for recognizing and binding to cargo molecules. The complex comprises three Vps proteins in both yeast and mammalian cells: Vps35p, Vps29p, and Vps26p in yeast, and VPS35, VPS29 and VPS26A or VPS26B in mammals.
Identifier: GO:0030906
Synonyms: cargo-selective retromer subcomplex; retromer complex, inner shell; retromer CSC; retromer, cargo recognition complex; retromer, CRC
Parent terms: is a membrane protein complex; part of retromer complex
